Organism: Mus musculus
Source: miEAA, NPInter mature

microRNAs (8):
- mmu-miR-139-3p
- mmu-miR-141-3p
- mmu-miR-183-3p
- mmu-miR-1898
- mmu-miR-193a-3p
- mmu-miR-193b-3p
- mmu-miR-200a-3p
- mmu-miR-674-3p

microRNA set: Ypel5
